Organism: Caenorhabditis remanei
Source: WormBase development annotations

Genes expressed at this stage (1):
- Cre-fog-3: WBPaper00004832

Life stage: L4
The fourth stage larva of nematodes.
Identifier: WBls:0000109
Synonyms: L4 larva nematode
Parent terms: is a occurrent; is a nematode larval stage
